Organism: Homo sapiens
Source: Enrichr library Jensen TISSUES (part 1 of 2)
Set type: genes or proteins expressed in a tissue or cell type
Resource: http://tissues.jensenlab.org/

Genes (6151):
61E3, A1CF, A2M, A8MW02, AACS, AADAC, AADAT, AAMDC, AAMP, AARS1, AARS2, AATF, ABAT, ABCA13, ABCA5, ABCA8, ABCA9, ABCB1, ABCB10, ABCB4, ABCC1, ABCC9, ABCD3, ABCE1, ABCF1,
ABCF2, ABCG2, ABCG5, ABHD11, ABHD14B, ABHD17A, ABHD18, ABHD3, ABI1, ABI3, ABI3BP, ABITRAM, ABL1, ABLIM1, ABRACL, ABRAXAS1, ABTB1, AC115618, ACAA1, ACAA2, ACACB, ACAD11, ACADL, ACADM, ACADS,
ACADVL, ACAP2, ACAT1, ACAT2, ACBD3, ACE, ACE2, ACIN1, ACKR3, ACLY, ACMSD, ACO1, ACOT1, ACOX1, ACOX2, ACP1, ACP7, ACSBG1, ACSL1, ACSL5, ACTA1, ACTA2, ACTG2, ACTL6A, ACTMAP,
ACTN1, ACTR10, ACTR1A, ACTR1B, ACTR2, ACTR3, ACTR3B, ACTR5, ACVR1, ACVR1B, ACY1, ACYP2, ADA, ADAM10, ADAM20, ADAM23, ADAM32, ADAM9, ADAMDEC1, ADAMTS1, ADAMTS15, ADAMTS18, ADAMTS19, ADAMTS20, ADAMTS3,
ADAMTS5, ADAMTS9, ADAMTSL1, ADAMTSL3, ADAMTSL4, ADAMTSL4-AS1, ADAR, ADARB1, ADCK5, ADCY3, ADCY5, ADCY8, ADCY9, ADD1, ADD3, ADGRE3, ADGRG1, ADH1A, ADH1B, ADH4, ADH5, ADH6, ADI1, ADIPOQ, ADIPOR1,
ADIPOR2, ADIRF, ADM, ADNP, ADO, ADORA3, ADPGK, ADPRM, ADRA2C, ADRB2, ADRM1, ADSL, ADSS2, ADTRP, AEBP1, AEBP2, AFAP1L1, AFF1, AFF3, AFF4, AFG2A, AFTPH, AGAP3, AGL, AGO2,
AGPAT1, AGPAT2, AGPAT3, AGPAT5, AGR2, AGR3, AGT, AGTR1, AGXT2, AHCTF1, AHCY, AHCYL1, AHCYL2, AHNAK, AHNAK2, AHR, AHSA1, AHSA2P, AIDA, AIG1, AIMP1, AK2, AK5, AK7, AKAP1,
AKAP11, AKAP12, AKAP13, AKAP17A, AKAP5, AKAP8, AKAP8L, AKIRIN1, AKIRIN2, AKR1A1, AKR1B1, AKR1B10, AKR1C3, AKR1E2, AKR7A2, AKT1, AKTIP, AL137798, ALAD, ALAS1, ALB, ALDH18A1, ALDH1A1, ALDH1A3, ALDH2,
ALDH3A2, ALDH4A1, ALDH6A1, ALDH7A1, ALDH8A1, ALDH9A1, ALDOB, ALDOC, ALG14, ALG5, ALK, ALKBH3, ALKBH5, ALOX15, ALOX5, ALPG, ALPI, ALPP, ALS2CL, AMD1, AMIGO2, AMMECR1, AMN, AMOTL2, AMPD2,
AMT, AMTN, AMZ2, ANAPC1, ANAPC11, ANAPC13, ANAPC15, ANAPC5, ANAPC7, ANG, ANGEL1, ANGPTL6, ANK1, ANK3, ANKAR, ANKHD1, ANKMY2, ANKRA2, ANKRD10, ANKRD11, ANKRD13A, ANKRD13C, ANKRD16, ANKRD18A, ANKRD18B,
ANKRD20A1, ANKRD24, ANKRD30B, ANKRD31, ANKRD35, ANKRD40, ANKRD42, ANKRD45, ANKRD6, ANKRD60, ANKRD62, ANKS1A, ANLN, ANO10, ANO8, ANP32A, ANP32B, ANP32E, ANPEP, ANXA1, ANXA11, ANXA13, ANXA2R, ANXA3, ANXA4,
ANXA5, ANXA6, ANXA7, AOC1, AOC3, AOPEP, AOX1, AP1B1, AP1S3, AP2A1, AP2B1, AP2M1, AP2S1, AP3B1, AP3D1, AP3S1, AP4B1, AP5M1, APC2, APEH, APEX1, API5, APIP, APLF, APLP2,
APMAP, APOB, APOBEC1, APOBEC3A, APOBEC3B, APOBEC3G, APOBEC3H, APOC3, APOD, APOL1, APOL2, APOO, APP, APRT, AQP1, AQP12A, AQP12B, AQP3, AQP6, ARB2A, ARCN1, AREG, ARF1, ARF3, ARF4,
ARF5, ARFGAP1, ARFGAP3, ARFGEF2, ARFGEF3, ARFIP1, ARFIP2, ARFRP1, ARGLU1, ARHGAP1, ARHGAP10, ARHGAP11A, ARHGAP17, ARHGAP18, ARHGAP21, ARHGAP22, ARHGAP33, ARHGAP35, ARHGAP4, ARHGAP42, ARHGAP45, ARHGAP5, ARHGDIB, ARHGEF1, ARHGEF10L,
ARHGEF12, ARHGEF18, ARHGEF2, ARHGEF25, ARHGEF4, ARHGEF5, ARHGEF6, ARID1A, ARID5B, ARK2C, ARK2N, ARL1, ARL10, ARL11, ARL13A, ARL2BP, ARL3, ARL4D, ARL5A, ARL6IP1, ARL6IP4, ARL6IP5, ARL8B, ARMC1, ARMC2,
ARMC5, ARMCX1, ARMCX3, ARMCX5, ARMCX6, ARMH3, ARPC1A, ARPC2, ARPC3, ARPC4, ARPC5, ARPIN, ARPP19, ARRDC1, ARRDC1-AS1, ARRDC3, ARSG, ARSJ, ARSK, ARTN, ARV1, ARVCF, AS3MT, ASAH1, ASAP1,
ASAP2, ASAP3, ASB13, ASB8, ASH2L, ASIC1, ASIC3, ASIC4, ASL, ASMTL, ASNS, ASPDH, ASPH, ASPN, ASPRV1, ASS1, ASXL2, ATAT1, ATF1, ATF2, ATF4, ATG101, ATG12, ATG13, ATG2A,
ATG3, ATG4D, ATG9A, ATIC, ATOH8, ATOSA, ATOSB, ATOX1, ATP10A, ATP10B, ATP11B, ATP13A1, ATP13A3, ATP13A4, ATP1A1-AS1, ATP1A2, ATP1A3, ATP1B3, ATP2A1, ATP2A2, ATP2B1, ATP2B4, ATP5F1A, ATP5F1B, ATP5F1D,
ATP5F1E, ATP5IF1, ATP5MC2, ATP5MC3, ATP5MF, ATP5MG, ATP5MJ, ATP5MK, ATP5PB, ATP5PD, ATP5PF, ATP5PO, ATP6AP1, ATP6AP1L, ATP6AP2, ATP6V0B, ATP6V0C, ATP6V0D1, ATP6V0E1, ATP6V0E2, ATP6V1A, ATP6V1B2, ATP6V1D, ATP6V1E1, ATP6V1F,
ATP6V1G1, ATP8B3, ATP8B4, ATP9A, ATPAF1, ATRAID, ATRNL1, ATRX, ATXN1, ATXN10, ATXN2, ATXN2L, ATXN3L, ATXN7, AUP1, AUTS2, AVPI1, AWAT1, AXL, AZGP1, AZIN1, AZU1, B2M, B3GALT2, B3GALT5,
B3GAT2, B3GLCT, B3GNT1, B3GNT4, B3GNT5, B4GALNT2, B4GALNT4, B4GALT4, B4GALT5, B9A007, BAALC, BAAT, BABAM1, BAG1, BAG3, BAG5, BAG6, BAIAP2, BAIAP2L1, BANF1, BAP1, BARHL2, BASP1, BAZ1B, BAZ2A,
BBS1, BBS2, BBX, BCAP31, BCAS1, BCAS2, BCAT2, BCL10, BCL11A, BCL2L1, BCL2L13, BCL2L2, BCL7C, BCLAF1, BCO2, BCOR, BCR, BDH2, BECN1, BEND5, BET1, BEX1, BEX2, BEX3, BEX4,
BHLHE40, BICC1, BICRA, BIN1, BIN2, BIRC2, BIRC6, BIRC8, BIVM, BKGD, BLCAP, BLK, BLNK, BLOC1S1, BLOC1S2, BLOC1S6, BLTP2, BLTP3B, BLVRA, BLVRB, BMAL2, BMI1, BMP6, BMPR1A, BNC2,
BNIP2, BNIP3L, BNIPL, BOC, BOK, BORCS5, BPHL, BPIFB2, BRD2, BRD3, BRD4, BRD7, BRD9, BRI3, BRMS1L, BROX, BRPF1, BRWD1, BRWD3, BSDC1, BSG, BST2, BTAF1, BTBD1, BTBD16,
BTBD2, BTBD3, BTBD6, BTF3L4, BTG1, BTG2, BTLA, BTN2A2, BTN3A1, BTN3A2, BTN3A3, BTNL3, BTNL8, BTNL9, BUB3, BUD23, BUD31, BZW1, BZW2, C10orf88, C10orf95, C11orf21, C11orf24, C11ORF48, C11orf58,
C12orf57, C12orf76, C14orf119, C14orf39, C15orf61, C16orf78, C16orf86, C16orf89, C18orf54, C19orf38, C19orf47, C19orf53, C1D, C1GALT1C1, C1orf115, C1orf122, C1ORF134, C1orf174, C1orf198, C1orf220, C1orf35, C1orf50, C1orf52, C1orf53, C1orf56,
C1orf74, C1orf87, C1QA, C1QB, C1QBP, C1QC, C1QTNF4, C1QTNF6, C1QTNF7, C1R, C1RL, C1S, C22orf39, C2orf69, C3, C3orf52, C4BPB, C4orf46, C5orf15, C5orf22, C5orf24, C6, C6ORF50, C6orf62, C7,
C8orf33, C9J1J8, C9orf152, C9orf85, CA12, CA14, CA2, CA3, CA4, CAB39, CABIN1, CABP7, CACYBP, CADM1, CAGE1, CALB2, CALCOCO1, CALCOCO2, CALD1, CALM1, CALM2, CALM3, CALML4, CALR, CALU,
CAMK2G, CAMK2N1, CAMK2N2, CAMK4, CAMKK2, CAMLG, CAMTA1, CANT1, CANX, CAP1, CAPN1, CAPN12, CAPN2, CAPN8, CAPNS1, CAPRIN1, CAPRIN2, CAPS2, CAPSL, CAPZA1, CAPZA2, CAPZB, CARD8, CARHSP1, CARM1,
CARMIL2, CARMIL3, CARNS1, CARS1, CASC3, CASD1, CASK, CASP1, CASP3, CASP6, CASP7, CASP8, CASP9, CASS4, CAST, CASTOR1, CASZ1, CAT, CATSPER4, CATSPERZ, CAV1, CAV2, CAVIN1, CAVIN3, CAVIN4,
CBFB, CBLN3, CBR1, CBR3, CBX1, CBX2, CBX3, CBX5, CBX6, CBX7, CC2D1A, CCAR1, CCBE1, CCDC102B, CCDC110, CCDC117, CCDC120, CCDC146, CCDC148, CCDC150, CCDC157, CCDC171, CCDC18, CCDC180, CCDC186,
CCDC24, CCDC25, CCDC28A, CCDC30, CCDC47, CCDC61, CCDC62, CCDC7, CCDC71, CCDC73, CCDC8, CCDC83, CCDC85A, CCDC85B, CCDC90B, CCDC92, CCER1, CCL11, CCL18, CCL2, CCL21, CCL23, CCL25, CCL5, CCL8,
CCN1, CCN2, CCN4, CCN5, CCNB1, CCNB2, CCNB3, CCNC, CCND1, CCND2, CCND3, CCNDBP1, CCNG1, CCNG2, CCNI, CCNJL, CCNL1, CCNP, CCNY, CCR3, CCR7, CCS, CCT2, CCT3, CCT4,
CCT5, CCT6A, CCT7, CCT8, CCZ1B, CD109, CD14, CD151, CD164, CD19, CD2, CD22, CD27, CD2AP, CD2BP2, CD300LF, CD33, CD36, CD3G, CD44, CD46, CD47, CD48, CD52, CD53,
CD59, CD6, CD63, CD68, CD7, CD74, CD79A, CD81, CD83, CD9, CD93, CD99, CD99L2, CDAN1, CDC123, CDC14B, CDC16, CDC20, CDC23, CDC25B, CDC34, CDC40, CDC42, CDC42BPA, CDC42EP1,
CDC42SE2, CDC50A, CDC50B, CDCA7, CDH1, CDH17, CDH19, CDH2, CDH23, CDH24, CDH5, CDH6, CDHR1, CDHR2, CDHR3, CDIPT, CDK1, CDK10, CDK11A, CDK12, CDK2AP1, CDK2AP2, CDK4, CDK5R1, CDK5RAP2,
CDK5RAP3, CDK8, CDKN1A, CDKN1B, CDKN2A, CDKN2AIP, CDKN2C, CDO1, CDR2, CDRT15, CDRT4, CDS1, CDV3, CEACAM19, CEACAM3, CEBPB, CEBPD, CEBPE, CEBPG, CEBPZ, CELF1, CELF2, CELF4, CENPB, CENPBD1P,
CENPH, CENPK, CENPL, CENPS-CORT, CEP104, CEP128, CEP170B, CEP19, CEP20, CEP295, CEP57L1, CEP78, CEP85L, CERK, CERKL, CERS6, CES2, CETN2, CETN3, CETP, CFAP119, CFAP184, CFAP20, CFAP298, CFAP300,
CFAP36, CFAP410, CFAP43, CFAP45, CFAP53, CFAP54, CFAP58, CFAP74, CFAP91, CFAP97D1, CFB, CFD, CFDP1, CFH, CFLAR, CGAS, CGGBP1, CGN, CGNL1, CGREF1, CHAC2, CHCHD3, CHCHD7, CHCT1, CHD1L,
CHD4, CHD8, CHERP, CHFR, CHGA, CHI3L2, CHIC2, CHID1, CHLSN, CHMP1A, CHMP2B, CHMP3, CHMP4A, CHMP4B, CHMP5, CHMP7, CHN2, CHP1, CHP2, CHPF, CHPT1, CHRDL1, CHRM3, CHRNA3, CHRNB1,
CHRNB2, CHST15, CHST2, CHST9, CHSY1, CHTOP, CHUK, CHURC1-FNTB, CIAO2A, CIAO2B, CIAPIN1, CIB4, CIC, CIDEB, CILK1, CILP, CIMIP2A, CIMIP2C, CIRBP, CISD1, CISH, CITED2, CIZ1, CKAP4, CKAP5,
CKB, CKLF, CKMT1A, CKMT1B, CKMT2, CKS1B, CKS2, CLASP1, CLASRP, CLCA1, CLCA2, CLCA4, CLCN3, CLCN7, CLDN11, CLDN15, CLDN3, CLDN4, CLDN5, CLDN7, CLEC10A, CLEC12A, CLEC18C, CLEC1A, CLEC3B,
CLEC4E, CLEC4F, CLEC9A, CLIC1, CLIC4, CLIC5, CLINT1, CLIP3, CLIP4, CLK2, CLK3, CLK4, CLNK, CLNS1A, CLPP, CLPTM1, CLPX, CLRN3, CLSTN1, CLTA, CLTC, CLTRN, CLU, CLUH, CMA1,
CMAS, CMC2, CMC4, CMPK1, CMPK2, CMTM6, CMTR1, CMTR2, CNBP, CNDP2, CNFN, CNGB3, CNIH1, CNIH4, CNN1, CNN3, CNOT1, CNOT2, CNOT6, CNOT7, CNOT8, CNOT9, CNP, CNPPD1, CNPY2,
CNPY3, CNST, CNTLN, CNTN4, CNTNAP1, CNTNAP2, CNTNAP4, CNTRL, COA4, COASY, COG1, COG5, COG6, COG8, COL13A1, COL14A1, COL15A1, COL16A1, COL18A1, COL1A1, COL1A2, COL21A1, COL24A1, COL27A1, COL28A1,
COL3A1, COL4A1, COL4A2, COL5A1, COL5A2, COL6A1, COL6A2, COL6A3, COL6A5, COL7A1, COLGALT1, COMMD2, COMMD3, COMMD4, COMMD7, COMMD8, COMP, COPA, COPB1, COPB2, COPE, COPG1, COPRS, COPS3, COPS4,
COPS5, COPS6, COPS7A, COPS8, COPS9, COPZ1, COQ2, COQ5, COQ9, CORO1A, CORO1C, CORO2B, COTL1, COX11, COX14, COX17, COX18, COX4I1, COX5A, COX5B, COX6A1, COX6B1, COX6C, COX7A1, COX7A2,
COX7A2L, COX7B, COX7C, COX8A, COXFA4, COXFA4L3, CPA1, CPA3, CPAMD8, CPAP, CPE, CPEB1, CPN2, CPNE3, CPNE4, CPO, CPQ, CPS1, CPSF6, CPSF7, CPT1A, CPT1B, CPTP, CPVL, CR1,
CR2, CRABP1, CRABP2, CRACDL, CRAMP1, CRAT, CRBN, CRCP, CREB3L1, CREB3L2, CREB3L3, CREBBP, CREBL2, CREBZF, CREG1, CRELD2, CRIM1, CRIP1, CRIP3, CRISPLD2, CRK, CRLF3, CRMP1, CROT, CRTAC1,
CRTC3, CRX, CRY1, CRY2, CRYAB, CRYBA2, CRYL1, CRYZ, CS, CSDE1, CSE1L, CSF1, CSF1R, CSGALNACT2, CSK, CSMD3, CSNK1A1, CSNK1D, CSNK1E, CSNK1G2, CSNK1G3, CSNK2A1, CSNK2B, CSPP1, CSRNP1,
CSRP1, CSRP2, CST3, CST7, CSTA, CSTB, CSTF1, CSTF2, CSTF3, CSTPP1, CTBP1, CTBP2, CTCF, CTCFL, CTDNEP1, CTDSP1, CTDSP2, CTIF, CTNNA1, CTNNB1, CTNNBL1, CTNND1, CTNS, CTSA, CTSB,
CTSC, CTSD, CTSF, CTSH, CTSK, CTSL, CTSS, CTSZ, CTTN, CUBN, CUEDC2, CUL1, CUL3, CUL4A, CUL5, CUTA, CUX1, CWC22, CWC27, CX3CL1, CXADR, CXCL1, CXCL12, CXCL13, CXCL14,
CXCL6, CXCR4, CXCR6, CXorf65, CXorf66, CYB561D1, CYB5A, CYB5B, CYB5R1, CYB5R3, CYB5R5, CYBA, CYBC1, CYBRD1, CYC1, CYCS, CYFIP1, CYGB, CYP1A1, CYP1B1, CYP20A1, CYP27A1, CYP2A13, CYP2A7, CYP2C18,
CYP2C8, CYP2J2, CYP3A5, CYP4F12, CYP4F2, CYP51A1, CYRIB, CYSLTR2, CYSTM1, CYTH2, CYTIP, CZIB, D6REZ9, DAAM2, DAB1, DAB2, DAD1, DAG1, DAO, DAOA, DAP, DAP3, DAPK1, DARS1, DAW1,
DAZAP1, DAZAP2, DBNDD2, DBP, DCAF12L1, DCAF12L2, DCAF4L1, DCAF6, DCAF7, DCAF8, DCBLD1, DCDC2, DCHS1, DCK, DCLK1, DCLK3, DCN, DCP2, DCPH1, DCTN2, DCTN3, DCTN4, DCTN5, DCTN6, DCTPP1,
DCXR, DDAH1, DDAH2, DDB1, DDB2, DDC, DDHD1, DDHD2, DDI2, DDIT3, DDIT4, DDO, DDOST, DDR1, DDRGK1, DDT, DDX1, DDX17, DDX18, DDX19B, DDX21, DDX24, DDX39A, DDX3X, DDX41,
DDX42, DDX46, DDX47, DDX49, DDX5, DDX50, DDX53, DDX54, DDX55, DDX59, DECR1, DECR2, DEFA5, DEFA6, DEFB115, DEGS1, DEGS2, DEK, DELE1, DENND10, DENND2B, DENND4B, DENND5A, DENR, DEPTOR,
DERA, DERL1, DERL2, DES, DESI2, DEUP1, DFFA, DGAT1, DGAT2L6, DGCR2, DGCR6, DGKA, DGKD, DGKE, DGUOK, DHCR7, DHFR, DHRS1, DHRS11, DHRS3, DHRS4, DHRS7, DHRS9, DHRSX, DHX15,
DHX16, DHX29, DHX30, DHX32, DHX35, DHX36, DHX40, DHX9, DIAPH2, DICER1, DIP2C, DIRC1, DKC1, DKK3, DLAT, DLD, DLST, DLX1, DMAC2, DMBT1, DMC1, DMGDH, DMKN, DMRT2, DMRTC2,
DMTN, DMWD, DNAAF10, DNAAF5, DNAAF9, DNAH17, DNAH3, DNAH6, DNAI3, DNAJA1, DNAJA2, DNAJA3, DNAJB1, DNAJB11, DNAJB13, DNAJB6, DNAJB9, DNAJC15, DNAJC16, DNAJC25, DNAJC4, DNASE1, DNASE1L3, DNMBP, DNMT1,
DNPEP, DNTTIP1, DOCK1, DOCK11, DOCK2, DOCK3, DOCK6, DOCK7, DOCK9, DOHH, DOK1, DPEP1, DPF3, DPH1, DPH2, DPM1, DPM3, DPP10, DPP7, DPP8, DPP9, DPT, DPY19L4, DPY30, DPYD,
DPYSL2, DPYSL3, DR1, DRAM2, DRAP1, DRC1, DRC10, DRC2, DRC3, DRC4, DRG1, DRG2, DSC2, DSCR4, DSE, DSEL, DSG2, DSP, DSPP, DST, DSTN, DTD2, DTNBP1, DTX4, DUOX2,
DUS2, DUS4L, DUSP1, DUSP11, DUSP15, DUSP22, DUSP26, DUSP28, DUSP3, DUSP5, DUSP6, DUT, DVL1, DVL2, DVL3, DXO, DYDC1, DYDC2, DYNC1H1, DYNC1I2, DYNC1LI1, DYNC1LI2, DYNC2I2, DYNLL1, DYNLRB1,
DYNLT1, DYNLT2, DYNLT3, DYRK1A, DYRK2, DYRK4, DYSF, E7EQL1, EAF1, EAPP, EBAG9, EBI3, EBP, EBPL, ECD, ECE1, ECH1, ECHDC3, ECHS1, ECM2, ECPAS, ECSIT, EDEM2, EDF1, EDIL3,
EDNRA, EDNRB, EDRF1, EEF1A2, EEF1B2, EEF1D, EEF2, EEIG1, EFCAB13, EFCAB14, EFCAB9, EFEMP1, EFHD2, EFNA1, EFNB1, EFNB2, EFR3A, EFS, EFTUD2, EGFL7, EGFL8, EGFLAM, EGR1, EGR4, EHD1,
EHD2, EHD3, EHD4, EI24, EIF1, EIF1AX, EIF1B, EIF2AK1, EIF2AK2, EIF2AK3, EIF2AK4, EIF2B1, EIF2B2, EIF2S1, EIF2S2, EIF3A, EIF3B, EIF3C, EIF3CL, EIF3D, EIF3E, EIF3F, EIF3G, EIF3H, EIF3I,
EIF3K, EIF3L, EIF3M, EIF4A1, EIF4A2, EIF4A3, EIF4B, EIF4E, EIF4E2, EIF4EBP1, EIF4EBP2, EIF4G1, EIF4G2, EIF4H, EIF5, EIF5A, EIF6, EIPR1, ELAC2, ELAPOR1, ELAVL1, ELAVL3, ELAVL4, ELF3, ELK1,
ELK3, ELMOD2, ELN, ELOB, ELOC, ELOF1, ELOVL1, ELOVL5, ELP1, ELP2, ELP3, EMC2, EMC3, EMC7, EML4, EML5, EML6, EMP1, ENAH, ENC1, ENO1, ENOPH1, ENOSF1, ENPEP, ENPP2,
ENPP5, ENSA, ENTPD7, ENTR1, ENTREP3, ENY2, EOLA1, EOMES, EP300, EP400, EPAS1, EPB41L1, EPB41L2, EPB41L3, EPB41L4B, EPB41L5, EPCAM, EPHB3, EPHB4, EPHB6, EPHX1, EPHX2, EPM2AIP1, EPN2, EPRS1,
EPS15, EPS8, ERAP1, ERBB3, ERBB4, ERBIN, ERC1, ERCC1, ERCC2, EREG, ERF, ERG28, ERGIC1, ERGIC3, ERH, ERI1, ERICH1, ERICH2, ERLEC1, ERLIN2, ERN1, ERP29, ERP44, ERV3-1, ESCO2,
ESD, ESPN, ESR2, ESRRA, ESYT1, ESYT2, ETF1, ETFA, ETFB, ETFDH, ETFRF1, ETHE1, ETNK1, ETNPPL, ETS2, ETV3, ETV6, ETV7, EVA1A, EVA1B, EVL, EVPL, EWSR1, EXD2, EXOC3,
EXOC3-AS1, EXOC3L2, EXOC4, EXOSC3, EXOSC7, EXOSC8, EXOSC9, EXT1, EYA4, EZR, F11R, F2, F2RL1, F2RL3, F3, F8A1, F8A2, FAAP20, FAAP24, FABP1, FABP2, FABP4, FABP5, FABP6, FABP7,
FADD, FADS1, FADS2, FAF2, FAH, FAHD2A, FAHD2B, FAIM2, FAM107B, FAM110B, FAM111B, FAM114A1, FAM120A, FAM133A, FAM135B, FAM138C, FAM13B, FAM151A, FAM153B, FAM156A, FAM162B, FAM168A, FAM171A1, FAM174A, FAM174C,
FAM184A, FAM193B, FAM194C, FAM222B, FAM228B, FAM229B, FAM234B, FAM25G, FAM32A, FAM3C, FAM3D, FAM47E, FAM50A, FAM53B, FAM53C, FAM81B, FAM89B, FAM8A1, FAM9A, FAN1, FANK1, FAR2, FARP1, FARS2, FARSB,
FASTK, FAT1, FAT4, FAU, FBH1, FBL, FBLN1, FBLN2, FBLN5, FBN1, FBP1, FBRS, FBXL12, FBXL14, FBXL3, FBXL4, FBXL5, FBXL7, FBXO16, FBXO21, FBXO27, FBXO34, FBXO36, FBXO7, FBXO8,
FBXO9, FBXW11, FBXW2, FBXW4, FBXW8, FBXW9, FCAR, FCF1, FCGBP, FCGR1A, FCGR3B, FCGRT, FCN1, FCRL1, FCRL4, FCRL6, FCRLA, FDCSP, FDFT1, FDPS, FDX1, FDXR, FEM1C, FERD3L, FERMT1,
FERMT2, FETUB, FEZ2, FGD1, FGD6, FGF10, FGF13, FGF19, FGF9, FGFBP2, FGFR1, FGFR3, FGL2, FH, FHIT, FHL1, FHL2, FHOD3, FIBCD1, FIBP, FKBP11, FKBP15, FKBP1A, FKBP1C, FKBP2,
FKBP3, FKBP4, FKBP5, FLII, FLNA, FLNB, FLOT2, FLRT2, FLVCR2, FLYWCH1, FLYWCH2, FMN1, FMO1, FMO2, FMOD, FMR1, FN1, FN3K, FNBP1, FNBP1L, FNBP4, FNDC3A, FNDC4, FNTA, FOLR1,
FOLR2, FOS, FOXA3, FOXF1, FOXJ1, FOXJ2, FOXJ3, FOXM1, FOXN3, FOXO1, FOXO3, FOXO4, FOXP1, FOXP2, FPGS, FPR1, FRA10AC1, FRG1, FRMD1, FRMD3, FRMD4A, FRMD5, FRZB, FSCB, FSCN1,
FSD1, FSD1L, FST, FSTL1, FSTL5, FTH1, FTO, FUBP1, FUBP3, FUCA1, FUCA2, FUNDC1, FURIN, FUS, FUT3, FUT4, FUT7, FUT8, FUZ, FXYD2, FXYD3, FXYD6, FYB2, FYCO1, FYN,
FYRD1, FZD5, FZD7, G0S2, G3BP1, G3BP2, G5E942, G5E958, G6PC1, G6PC3, GAB2, GAB3, GAB4, GABARAP, GABARAPL2, GABARAPL3, GABPB2, GABRA1, GABRA2, GABRR2, GADD45A, GADD45B, GADD45GIP1, GAK, GAL,
GALC, GALNT1, GALNT11, GALNT12, GALNT14, GALNT2, GALNT3, GALNT5, GALNT7, GALNTL5, GALNTL6, GANAB, GAPDHS, GAPVD1, GAR1, GAREM2, GARS1, GAS1, GAS2, GAS2L2, GAS7, GASK1B, GATA2, GATA3, GATA4,
GATA6, GATAD2B, GATD3, GATM, GBE1, GBF1, GBP4, GCA, GCC2, GCG, GCH1, GCHFR, GCLC, GCN1, GCNT3, GCOM1, GCSH, GDE1, GDF11, GDI1, GDI2, GDPD1, GDPD2, GDPGP1, GEM,
GEMIN5, GET1, GET3, GET4, GFER, GFOD1, GFPT1, GFPT2, GGACT, GGCT, GGPS1, GH2, GHITM, GHR, GIGYF2, GIMAP2, GIMAP6, GIMAP7, GINM1, GINS1, GINS2, GIP, GIPC1, GIPC2, GIPC3,
GIT1, GJA1, GJA10, GK, GKAP1, GKN1, GLB1, GLB1L, GLDC, GLDN, GLG1, GLI3, GLIPR1L2, GLMN, GLMP, GLO1, GLOD4, GLRX, GLRX2, GLRX5, GLS, GLS2, GLT8D1, GLUD2, GLUL,
GLYR1, GM2A, GMDS, GMFB, GMNC, GMPPA, GMPR, GMPS, GNA11, GNA14, GNAI2, GNAI3, GNAQ, GNAS, GNB1, GNG11, GNG12, GNG3, GNG5, GNG5B, GNG8, GNGT1, GNL1, GNL3, GNPAT,
GNPDA1, GNPTAB, GNPTG, GNRH1, GNS, GOLGA1, GOLGA3, GOLGA4, GOLGA5, GOLGA7, GOLGA8O, GOLM2, GOLPH3, GON4L, GON7, GORAB, GORASP2, GOSR1, GOT1, GOT2, GP2, GPA33, GPAT2, GPAT4, GPBP1,
GPBP1L1, GPC5, GPD1L, GPHRA, GPI, GPKOW, GPM6B, GPN1, GPNMB, GPR132, GPR153, GPR15LG, GPR17, GPR27, GPR32, GPR55, GPR82, GPRASP3, GPS1, GPX1, GPX2, GPX3, GPX4, GRAMD2A, GRAMD2B,
GRAMD4, GRAPL, GRB14, GRB2, GRB7, GREB1, GREM1, GREM2, GRHPR, GRIA3, GRIA4, GRID2, GRID2IP, GRIK1-AS2, GRIN1, GRINA, GRIPAP1, GRK5, GRK6, GRM4, GRN, GRPEL2, GRSF1, GRTP1, GSDMB,
GSDMC, GSE1, GSK3A, GSK3B, GSKIP, GSN, GSPT1, GSS, GSTA1, GSTA3, GSTA4, GSTK1, GSTM1, GSTM3, GSTM4, GSTM5, GSTO1, GSTP1, GSTT1, GSTZ1, GTF2A2, GTF2E2, GTF2F1, GTF2H5, GTF2I,
GTF3C1, GTF3C2, GTPBP4, GTSF1, GTSF1L, GUCA2A, GUCD1, GUCY1A1, GUK1, GULP1, GUSB, GYG1, GYPC, GZF1, H1-0, H1-10, H1-8, H2AC12, H2AC21, H2AC25, H2AX, H2AZ1, H2AZ2, H2BC12, H2BC26,
H2BC5, H2BW2, H3-3A, H3-3B, H3-5, H3C10, H3C2, H4C3, H6PD, HACD2, HADH, HADHA, HADHB, HAGH, HAGHL, HAS1, HAT1, HAX1, HBA1, HBB, HCFC1, HCFC1R1, HCK, HCLS1, HCRTR1,
HDAC1, HDAC2, HDAC3, HDAC6, HDAC7, HDAC8, HDDC2, HDGF, HDGFL1, HDGFL2, HDHD5, HDLBP, HEATR5A, HEBP1, HEBP2, HECA, HECTD1, HECTD3, HECW2, HEG1, HELQ, HEMGN, HEPH, HERC2, HERC4,
HERC5, HERPUD1, HES1, HES6, HEXB, HEXIM1, HEY1, HGS, HGSNAT, HIBCH, HIF1A, HIF3A, HIGD1A, HIGD1B, HIKESHI, HINT1, HIP1R, HIPK1, HIPK2, HK1, HK3, HLA-DMA, HLA-DMB, HLA-DPA1, HLA-DPB1,
HLA-DQA1, HLA-DQA2, HLA-DQB1, HLA-DRA, HLA-E, HLA-F, HLCS, HM13, HMBOX1, HMG20A, HMGA1, HMGB2, HMGCL, HMGCR, HMGCS1, HMGCS2, HMGN1, HMGN3, HMGN4, HMGXB4, HMOX2, HNF1A, HNMT, HNRNPA0, HNRNPA2B1,
HNRNPA3, HNRNPAB, HNRNPC, HNRNPCL1, HNRNPD, HNRNPDL, HNRNPF, HNRNPH1, HNRNPH2, HNRNPH3, HNRNPK, HNRNPL, HNRNPM, HNRNPR, HNRNPU, HNRNPUL1, HNRNPUL2, HOATZ, HOPX, HORMAD1, HOXA3, HOXA6, HOXA7, HOXA9, HOXB-AS3,
HOXB4, HOXB5, HOXB6, HOXB9, HOXC13, HOXC4, HOXC6, HOXD1, HOXD8, HP1BP3, HPCAL1, HPGD, HPRT1, HPS4, HPS6, HRAS, HRC, HRNR, HS3ST2, HS3ST3B1, HS6ST2, HS6ST3, HSBP1, HSD11B1, HSD11B2,
HSD17B11, HSD17B12, HSD17B14, HSD17B2, HSD17B4, HSD3B1, HSDL2, HSF2, HSF4, HSP90AA1, HSP90AB1, HSP90B1, HSPA12A, HSPA12B, HSPA14, HSPA1A, HSPA1B, HSPA2, HSPA5, HSPA8, HSPA9, HSPB1, HSPB2, HSPB8, HSPBP1,
HSPD1, HSPE1, HSPG2, HSPH1, HTATIP2, HTATSF1, HTR2A, HTR2C, HTR6, HTRA1, HUNK, HUWE1, HYOU1, I3L0A6, IARS1, IARS2, IBA57, IBTK, ICAM1, ICAM2, ICAM5, ICE1, ICE2, ID1, ID2,
ID3, ID4, IDH1, IDH2, IDH3A, IDH3B, IDH3G, IDNK, IDO1, IER2, IER3IP1, IER5, IFFO1, IFI16, IFI27, IFI30, IFI35, IFITM1, IFNAR1, IFNGR1, IFNGR2, IFNK, IFRD1, IFRD2, IFT140,
IFT43, IFT57, IFT70A, IFT70B, IFT80, IGBP1, IGDCC4, IGF2BP2, IGF2R, IGFBP2, IGFBP3, IGFBP4, IGFBP5, IGFBP6, IGFBP7, IGFL1, IGSF10, IGSF5, IGSF9, IK, IKZF1, IL10RB, IL17C, IL17D, IL17RC,
IL17RE, IL18BP, IL1R1, IL22RA2, IL24, IL2RA, IL32, IL3RA, IL6ST, IL9R, ILF3, ILK, ILRUN, IMMP2L, IMMT, IMP3, IMP4, IMPA1, IMPA2, INA, INAVA, INF2, ING2, INKA2, INO80B,
INPP1, INPP5A, INSIG1, INSYN1, INTS10, INTS3, INTS6, INTU, IP6K3, IPCEF1, IPO13, IPO5, IPO7, IPO9, IQCC, IQCN, IQGAP1, IQGAP2, IQGAP3, IRAK1, IRAK3, IRF1, IRF2BP2, IRF2BPL, IRF3,
IRF8, IRS1, IRS2, IRX3, ISCA1, ISCU, ISG15, ISL2, ISOC1, ISY1, ITGA11, ITGA5, ITGA6, ITGA9, ITGAE, ITGAL, ITGAV, ITGB1, ITGB1BP1, ITGB7, ITGB8, ITIH2, ITIH3, ITIH5, ITLN1,
ITM2A, ITM2B, ITM2C, ITPA, ITPK1, ITPKA, ITPRID2, ITPRIP, IVNS1ABP, JADE1, JAG1, JAG2, JAK1, JAM2, JCAD, JCHAIN, JOSD1, JPH1, JPT1, JPT2, JSRP1, JTB, JUN, JUNB, JUND,
JUP, KANK1, KANK2, KANSL1L, KARS1, KASH5, KAT2A, KAT2B, KAT6A, KAT8, KATNAL1, KATNIP, KBTBD13, KCMF1, KCNA5, KCNA6, KCNE4, KCNG1, KCNG4, KCNH2, KCNH3, KCNH6, KCNIP2, KCNIP3, KCNJ16,
KCNJ3, KCNJ5, KCNK1, KCNK2, KCNK5, KCNMB1, KCNMB4, KCNN4, KCNS1, KCNT2, KCTD1, KCTD12, KCTD18, KCTD3, KCTD7, KCTD9, KDELR2, KDELR3, KDM1B, KDM2A, KDM3A, KDM3B, KDM4A, KDM4B, KDM5C,
KDR, KDSR, KEAP1, KGD4, KHDC4, KHDRBS1, KHDRBS2, KHSRP, KIAA0232, KIAA0319L, KIAA0930, KIAA1143, KIAA1191, KIAA1586, KIDINS220, KIF13A, KIF13B, KIF1B, KIF1C, KIF21A, KIF23, KIF26B, KIF27, KIF3B, KIF5A,
KIF5B, KIF5C, KIFBP, KIRREL2, KIT, KLC1, KLF10, KLF11, KLF12, KLF14, KLF15, KLF16, KLF2, KLF4, KLF5, KLF6, KLF9, KLHDC2, KLHDC3, KLHL2, KLHL23, KLHL24, KLHL38, KLHL41, KLHL9,
KLK1, KLK11, KLK9, KLKB1, KLRC4, KMT2E, KMT5C, KNDC1, KPLCE, KPNA2, KPNA3, KPNA6, KPNB1, KRABD2, KRAS, KRT1, KRT10, KRT14, KRT19, KRT20, KRT222, KRT7, KRT76, KRT79, KRT82,
KRTAP3-2, KRTAP4-2, KTN1, KYAT3, KYNU, L3MBTL4, LACTB, LAMA1, LAMA4, LAMA5, LAMB1, LAMB4, LAMC1, LAMC2, LAMP1, LAMP2, LAMTOR1, LAMTOR3, LAMTOR5, LANCL1, LANCL2, LAP3, LAPTM4A, LAPTM4B, LAPTM5,
LARP1, LARP1B, LARP4, LARS1, LARS2, LAS1L, LASP1, LAT2, LBH, LBR, LBX2, LCLAT1, LCMT1, LCN2, LCN8, LCP2, LDB2, LDB3, LDHA, LDHC, LDHD, LEF1, LEMD2, LEMD3, LENG1,
LENG8, LEPROT, LETM2, LGALS1, LGALS3, LGALS3BP, LGALS4, LGALS9, LGI1, LGI4, LGMN, LGR4, LHFPL2, LHFPL6, LHX8, LHX9, LIAT1, LIF, LILRA4, LILRA5, LIMA1, LIME1, LIMK2, LIMS1, LIMS2,
LIMS4, LIN28B, LIN54, LIN7A, LIN7B, LIN7C, LIN9, LINC01553, LINC02693, LINC03124, LIPA, LIPF, LIPI, LIPJ, LIPM, LITAF, LMAN1, LMAN2, LMBR1L, LMBRD1, LMNA, LMNB1, LMNTD1, LMO2, LMO4,
LMOD1, LMOD3, LMTK1, LMTK3, LOC101059935, LOC101060037, LOC101060440, LOC124907423, LONP1, LONP2, LONRF1, LOXL1, LOXL2, LOXL4, LPAR1, LPGAT1, LPL, LPP, LRCH4, LRGUK, LRIG1, LRP1, LRP10, LRP11, LRP2BP,
LRP6, LRPAP1, LRPPRC, LRR1, LRRC1, LRRC37B, LRRC39, LRRC40, LRRC47, LRRC4C, LRRC58, LRRC59, LRRC7, LRRC71, LRRC8A, LRRC8D, LRRC9, LRRCC1, LRRFIP1, LRRIQ1, LRRIQ4, LRRK2, LRRN1, LRRN4CL, LRRTM1,
LRSAM1, LSAMP, LSG1, LSM1, LSM12, LSM2, LSM3, LSM4, LSM5, LSM6, LSM7, LSMEM2, LSP1, LSR, LSS, LTA4H, LTAP1, LTB4R2, LTBP1, LTBR, LTV1, LUC7L2, LUC7L3, LUM, LUZP1,
LVRN, LY75-CD302, LY9, LY96, LYL1, LYPLA1, LYPLA2, LYRM1, LYSMD1, LYSMD4, LYZ, LZIC, LZTR1, MAB21L2, MAB21L4, MACF1, MACROD1, MACROH2A1, MACROH2A2, MAD2L1, MAEA, MAF, MAFB, MAFF, MAFK,
MAGEA8, MAGEC3, MAGED1, MAGED2, MAGEH1, MAGI3, MAGOH, MAGOHB, MAGT1, MAIP1, MALL, MAMSTR, MAN1A1, MAN2A1, MAN2A2, MAN2B2, MANF, MANSC1, MAOA, MAOB, MAP10, MAP1A, MAP1B, MAP1LC3A, MAP1LC3B,
MAP1LC3B2, MAP2K2, MAP2K3, MAP2K5, MAP3K12, MAP4, MAP6, MAP7, MAP7D1, MAP7D2, MAPK13, MAPK1IP1L, MAPK6, MAPK8IP1, MAPK9, MAPKAPK2, MAPKAPK3, MAPKBP1, MAPRE1, MAPRE2, MARCHF4, MARCHF6, MARCHF7, MARCHF8, MARCKS,
MARF1, MARK1, MARK3, MARVELD3, MAST2, MAT2A, MAT2B, MATCAP2, MATN2, MATR3, MAVS, MAX, MB, MBD1, MBD2, MBD3, MBD3L1, MBD3L2, MBD3L3, MBD3L4, MBD3L5, MBD4, MBD6, MBL2, MBNL1,
MBNL2, MBOAT7, MBTPS1, MCAM, MCC, MCCC1, MCCD1, MCF2L2, MCFD2, MCL1, MCM3, MCM4, MCM6, MCM7, MCMBP, MCTP1, MCTS1, MCUR1, MDH1, MDH2, MDK, ME1, ME2, MEA1, MEAF6,
MECP2, MED10, MED13, MED13L, MED15, MED19, MED28, MED29, MED4, MEF2B, MEF2C, MEGF9, MEIOB, MEIS1, MEIS2, MELK, MEP1A, MEP1B, MEPCE, MEPE, MEST, METAP1, METAP2, METTL14, METTL15,
METTL21A, METTL24, METTL26, METTL3, METTL5, METTL9, MEX3C, MFAP4, MFAP5, MFF, MFGE8, MFN2, MFRP, MFSD1, MFSD2A, MGAT1, MGAT2, MGAT4B, MGLL, MGP, MGST1, MGST2, MGST3, MIB1, MICAL2,
MICB, MICOS13, MICU1, MICU2, MID1, MID1IP1, MIDN, MIEN1, MIF, MIIP, MIMS2, MIPOL1, MIS18BP1, MISO1, MISP, MITF, MKNK1, MKNK2, MKRN1, MKRN2, MLEC, MLF2, MLH1, MLIP, MLKL

Gene set: Small_intestine
